eukaryotic 48S preinitiation complex
Caenorhabditis elegans, Gene Ontology annotations

The protein-ribosome-tRNA complex that has just recognized the start codon of a capped mRNA. It is composed of the small ribosomal subunit, eukaryote initiation factors (eIF) eIF3 complex, eIF1, eIF1A, eIF2-GDP, eIF4 complex and initiatior-methionine-tRNA. Recognition of the start codon triggers downstream steps in the pathway, including eIF1 dissociation; Pi release from eIF2; and conversion to the closed, scanning-arrested conformation of the PIC.

Identifier: GO:0033290
Synonyms: eukaryotic 48S pre-initiation complex
Parent terms: is a cytosolic translation preinitiation complex
Aspect: cellular component
Evidence codes: IBA biological aspect of ancestor; IDA direct assay; IEA electronic annotation

Genes annotated directly (2):
- drr-2 (RRM domain-containing protein): part of, IDA PMID:20456299
- eif-2alpha (Eukaryotic translation initiation factor 2 subunit 1): part of, IBA

Genes annotated directly: part of, IEA (12):
cif-1 egl-45 eif-3.B eif-3.C eif-3.D eif-3.E eif-3.F eif-3.G eif-3.H eif-3.I eif-3.K eif-3.L
